GO term: ceramide catabolic process
Species: Macaca mulatta
Database: Gene Ontology annotations
Description: The chemical reactions and pathways resulting in the breakdown of ceramides, any N-acetylated sphingoid.
Identifier: GO:0046514
Synonyms: ceramide breakdown; ceramide catabolism; ceramide degradation
Parent terms: is a ceramide metabolic process; is a sphingolipid catabolic process
Child terms with annotated genes: ganglioside catabolic process (8); glycosylceramide catabolic process (4)
Aspect: biological process
Evidence codes: IBA biological aspect of ancestor; IEA electronic annotation

Genes annotated directly (6):
- ACER2 (alkaline ceramidase 2): involved in, IBA; IEA
- ACER1 (alkaline ceramidase 1): involved in, IBA; IEA
- ACER3 (alkaline ceramidase 3): involved in, IEA
- ASAH2 (N-acylsphingosine amidohydrolase 2): involved in, IBA; IEA
- ASAH1 (N-acylsphingosine amidohydrolase 1): involved in, IEA
- CEL (carboxyl ester lipase): involved in, IBA

Further genes annotated to more specific terms (12):
GALC, GBA1, GBA2, GBA3, GLB1, GM2A, HEXA, HEXB, NEU1, NEU2, NEU3, NEU4
